trans-1,2-dihydrobenzene-1,2-diol dehydrogenase activity
Macaca mulatta, Gene Ontology annotations

Catalysis of the reaction: NADP+ + trans-1,2-dihydrobenzene-1,2-diol = NADPH + catechol.

Identifier: GO:0047115
Parent terms: is a oxidoreductase activity, acting on the CH-CH group of donors, NAD or NADP as acceptor
Aspect: molecular function
Evidence codes: IEA electronic annotation

Genes annotated directly (1):
- DHDH (dihydrodiol dehydrogenase): enables, IEA
